Organism: Homo sapiens
Source: Enrichr library GWAS Catalog 2025
Set type: genes mapped to variants associated with a trait
Resource: https://www.ebi.ac.uk/gwas

Genes (21):
- ABCA3 (ATP binding cassette subfamily A member 3)
- ANKRD30A (ankyrin repeat domain 30A)
- BNIPL (BCL2 interacting protein like)
- CDH6 (cadherin 6)
- CDKAL1 (CDKAL1 threonylcarbamoyladenosine tRNA methylthiotransferase)
- CSMD1 (CUB and Sushi multiple domains 1)
- DELE1 (DAP3 binding cell death enhancer 1)
- ETV5 (ETS variant transcription factor 5)
- FAM204A (family with sequence similarity 204 member A)
- FRMD4A (FERM domain containing 4A)
- GRIK2 (glutamate ionotropic receptor kainate type subunit 2)
- IL12RB2 (interleukin 12 receptor subunit beta 2)
- KCND3 (potassium voltage-gated channel subfamily D member 3)
- MREG (melanoregulin)
- NEBL (nebulette)
- PDZRN4 (PDZ domain containing ring finger 4)
- PLEKHA6 (pleckstrin homology domain containing A6)
- SLC35D1 (solute carrier family 35 member D1)
- SUPT3H (SPT3 homolog, SAGA and STAGA complex component)
- VAV3 (vav guanine nucleotide exchange factor 3)
- WBP1L (WW domain binding protein 1 like)

Gene list: TRIGLYCERIDE LEVELS X SSRI DEFINED DAILY DOSE INTERACTION IN SCHIZOPHRENIA OR BD
